Organism: Bos taurus
Source: Gene Ontology annotations
Aspect: biological process
Evidence codes: IEA electronic annotation

Genes annotated directly (2):
- CFAP69 (cilia and flagella associated protein 69): involved in, IEA
- SHANK1 (SH3 and multiple ankyrin repeat domains 1): involved in, IEA

GO term: olfactory behavior
The behavior of an organism in response to an odor.
Identifier: GO:0042048
Synonyms: behavioral response to scent; behavioral response to smell; behavioural response to odour; behavioural response to scent; behavioural response to smell; olfactory behaviour
Parent terms: is a chemosensory behavior
